GO term: GDP-mannose 4,6-dehydratase activity
Species: Dictyostelium discoideum
Database: Gene Ontology annotations
Description: Catalysis of the reaction: GDP-alpha-D-mannose = GDP-4-dehydro-6-deoxy-alpha-D-mannose + H2O.
Identifier: GO:0008446
Parent terms: is a hydro-lyase activity
Aspect: molecular function
Evidence codes: IBA biological aspect of ancestor; IDA direct assay; IEA electronic annotation

Genes annotated directly (1):
- gmd (GDP-mannose 4,6-dehydratase): enables, IDA PMID:19614564; IEA; IBA
